microRNA set: GO0051247 positive regulation of protein metabolic process
Species: Rattus norvegicus
Database: miEAA, miRWalk GO mature

microRNAs (1):
- rno-miR-146a-5p
